Organism: Homo sapiens
Source: DISEASES (Jensen lab), knowledge channel; confidence from 1 to 5

Genes annotated directly: confidence 5, MedlinePlus (5):
XRCC1, APTX, PIK3R5, SETX, PNKP

Term: spinocerebellar ataxia with axonal neuropathy 2
An autosomal recessive cerebellar ataxia that is characterized by the onset of ataxia between age three and thirty including axonal sensorimotor neuropathy, cerebellar atrophy and elevated alpha-fetoprotein that has material basis in homozygous or compound heterozygous mutation in the SETX gene on chromosome 9q34.13. Oculomotor apraxia is common, but not universal.
Identifier: DOID:0050755
Synonyms: AOA2; ataxia-ocular apraxia 2; ataxia-oculomotor apraxia 2; ataxia with oculomotor apraxia; ataxia with oculomotor apraxia type 2; autosomal recessive spinocerebellar ataxia 1
Parent terms: is a apraxia; is a Autosomal Recessive Spinocerebellar Ataxia with Axonal Neuropathy
